# GOCC_PRESYNAPTIC_ENDOCYTIC_ZONE

Organism: Homo sapiens
Source: MSigDB 2026.2.Hs, GO cellular component

presynaptic endocytic zone

Members (11):
- AP2B1 (adaptor related protein complex 2 subunit beta 1)
- AP2M1 (adaptor related protein complex 2 subunit mu 1)
- CLTA (clathrin light chain A)
- CLTB (clathrin light chain B)
- CLTC (clathrin heavy chain)
- DNAJC6 (DnaJ heat shock protein family (Hsp40) member C6)
- ITSN1 (intersectin 1)
- MYO6 (myosin VI)
- PACSIN1 (protein kinase C and casein kinase substrate in neurons 1)
- PICALM (phosphatidylinositol binding clathrin assembly protein)
- SNAP91 (synaptosome associated protein 91)

Exact source: GO:0098833
